Gene set: Decreased Level Of Surface Class I Molecules MP:0001841
Species: Mus musculus
Database: Enrichr library MGI Mammalian Phenotype Level 4 2024
Set type: genes associated with a phenotype
Resource: http://www.informatics.jax.org/

Genes (9):
B2m Erap1 Prkdc Psmb8 Stat1 Stat2 Tap1 Tap2 Tapbp
